chemoattraction of serotonergic neuron axon
Rattus norvegicus, Gene Ontology annotations

The process in which a serotonergic neuron growth cone is directed to a specific target site in response to an attractive chemical signal.

Identifier: GO:0036517
Synonyms: chemoattraction of 5-HT axon; chemoattraction of serotonergic axon
Parent terms: is a chemoattraction of axon; part of serotonergic neuron axon guidance
Aspect: biological process
Evidence codes: ISO sequence orthology

Genes annotated directly (1):
- Wnt5a (Wnt family member 5A): involved in, ISO
